# mibefradil

Organism: Homo sapiens
Source: DrugCentral

Targets (16):
- CACNA1I (calcium voltage-gated channel subunit alpha1 I): pIC50 6.9; ion channel
- CATSPER1 (cation channel sperm associated 1): blocker; pIC50 4.5; ion channel
- CACNA1H (calcium voltage-gated channel subunit alpha1 H): blocker; mechanism of action; pIC50 6.602; ion channel
- CACNA1B (calcium voltage-gated channel subunit alpha1 B): pIC50 5.87; ion channel
- CATSPER2 (cation channel sperm associated 2): blocker; pIC50 4.5; ion channel
- ABCB1 (ATP binding cassette subfamily B member 1): pIC50 5.8; transporter
- CACNA1C (calcium voltage-gated channel subunit alpha1 C): blocker; pIC50 4.9; ion channel
- CYP3A4 (cytochrome P450 family 3 subfamily A member 4): pKi 6.22; enzyme
- SCN9A (sodium voltage-gated channel alpha subunit 9): pIC50 6.3; ion channel
- CATSPER3 (cation channel sperm associated 3): blocker; pIC50 4.5; ion channel
- CATSPER4 (cation channel sperm associated 4): blocker; pIC50 4.5; ion channel
- ORAI1 (ORAI calcium release-activated calcium modulator 1): pIC50 4.28; ion channel
- KCNK9 (potassium two pore domain channel subfamily K member 9): pIC50 4.61; ion channel
- SCN5A (sodium voltage-gated channel alpha subunit 5): pIC50 6.3; ion channel
- KCNH2 (potassium voltage-gated channel subfamily H member 2): pKi 6.72; ion channel
- CACNA1G (calcium voltage-gated channel subunit alpha1 G): pIC50 6.7; ion channel
